# congenital disorder of glycosylation Iy

Organism: Drosophila melanogaster
Source: Alliance of Genome Resources disease annotations
Evidence codes: IEA electronic annotation

A congenital disorder of glycosylation I that is characterized by neurologic abnormalities (global developmental delay in language, social skills and fine and gross motor development, intellectual disability, hypotonia, microcephaly, seizures/epilepsy), facial dysmorphism (deep set eyes, large ears, hypoplastic vermillion of upper lip, large mouth with widely spaced teeth), feeding problems often due to chewing difficulties and aversion to food with certain textures, failure to thrive, gastrointestinal abnormalities (reflux or vomiting) and strabismus and has material basis in hemizygous mutation in the SSR4 gene on chromosome Xq28.

Associated genes (1):
- Tapdelta (Translocon-associated protein delta): implicated via orthology, IEA based on SSR4 (Hsa)

Identifier: DOID:0080574
Synonyms: CDG1Y; CDG IY; CDGIy; congenital disorder of glycosylation 1y; congenital disorder of glycosylation type 1Y; congenital disorder of glycosylation, type Iy
Parent terms: is a congenital disorder of glycosylation type I; is a X-linked recessive disease
